# hereditary motor and sensory neuropathy

Organism: Homo sapiens
Source: GenCC gene-disease validity submissions

Genes (1):
- MFN2 (mitofusin 2): strong (semidominant, PanelApp Australia) PMID:15064763 PMID:15549395

Identifier: MONDO:0015358
